microRNA set: immature B cell differentiation (GO:0002327)
Species: Homo sapiens
Database: miEAA, GO Annotations indirect mature

microRNAs (161):
hsa-let-7a-3p, hsa-let-7a-5p, hsa-let-7b-3p, hsa-let-7b-5p, hsa-let-7c-5p, hsa-let-7f-1-3p, hsa-let-7f-2-3p, hsa-miR-103a-3p, hsa-miR-1185-1-3p, hsa-miR-1185-2-3p, hsa-miR-1226-3p, hsa-miR-1250-3p, hsa-miR-1261, hsa-miR-1262, hsa-miR-1270, hsa-miR-1273h-5p, hsa-miR-1277-5p, hsa-miR-1292-5p, hsa-miR-130a-5p, hsa-miR-130b-5p, hsa-miR-1323, hsa-miR-136-5p, hsa-miR-137-3p, hsa-miR-138-2-3p, hsa-miR-146b-5p,
hsa-miR-153-5p, hsa-miR-155-5p, hsa-miR-181c-5p, hsa-miR-186-5p, hsa-miR-18a-3p, hsa-miR-190a-3p, hsa-miR-193b-3p, hsa-miR-196a-5p, hsa-miR-199b-5p, hsa-miR-19a-3p, hsa-miR-203b-3p, hsa-miR-204-5p, hsa-miR-20a-5p, hsa-miR-211-5p, hsa-miR-218-5p, hsa-miR-221-3p, hsa-miR-222-3p, hsa-miR-223-5p, hsa-miR-23a-3p, hsa-miR-23b-3p, hsa-miR-23c, hsa-miR-25-3p, hsa-miR-25-5p, hsa-miR-2682-3p, hsa-miR-29b-2-5p,
hsa-miR-29c-3p, hsa-miR-300, hsa-miR-30b-3p, hsa-miR-30d-5p, hsa-miR-3121-3p, hsa-miR-3124-3p, hsa-miR-3146, hsa-miR-3160-3p, hsa-miR-32-5p, hsa-miR-3201, hsa-miR-320a-3p, hsa-miR-335-5p, hsa-miR-34a-5p, hsa-miR-3618, hsa-miR-363-3p, hsa-miR-367-3p, hsa-miR-3682-3p, hsa-miR-3689a-3p, hsa-miR-3689b-3p, hsa-miR-3689c, hsa-miR-3692-3p, hsa-miR-377-5p, hsa-miR-379-3p, hsa-miR-381-3p, hsa-miR-382-5p,
hsa-miR-3940-5p, hsa-miR-3976, hsa-miR-4263, hsa-miR-4305, hsa-miR-431-5p, hsa-miR-432-5p, hsa-miR-4328, hsa-miR-4422, hsa-miR-4436b-5p, hsa-miR-4446-5p, hsa-miR-4471, hsa-miR-4487, hsa-miR-4490, hsa-miR-4504, hsa-miR-4507, hsa-miR-4524b-3p, hsa-miR-4539, hsa-miR-455-3p, hsa-miR-4666a-3p, hsa-miR-4668-3p, hsa-miR-4683, hsa-miR-4698, hsa-miR-4701-3p, hsa-miR-4716-5p, hsa-miR-4719,
hsa-miR-4724-5p, hsa-miR-4733-3p, hsa-miR-4755-5p, hsa-miR-4773, hsa-miR-4774-5p, hsa-miR-4780, hsa-miR-4789-5p, hsa-miR-4791, hsa-miR-4802-5p, hsa-miR-489-3p, hsa-miR-493-5p, hsa-miR-498-5p, hsa-miR-5006-3p, hsa-miR-501-5p, hsa-miR-5011-5p, hsa-miR-511-3p, hsa-miR-517-5p, hsa-miR-548c-3p, hsa-miR-548o-3p, hsa-miR-548p, hsa-miR-549a-3p, hsa-miR-551b-5p, hsa-miR-558, hsa-miR-5684, hsa-miR-5687,
hsa-miR-576-5p, hsa-miR-6086, hsa-miR-615-3p, hsa-miR-620, hsa-miR-623, hsa-miR-627-3p, hsa-miR-629-5p, hsa-miR-6499-3p, hsa-miR-6509-3p, hsa-miR-6514-5p, hsa-miR-6516-5p, hsa-miR-658, hsa-miR-6736-5p, hsa-miR-6773-3p, hsa-miR-6779-5p, hsa-miR-6780a-5p, hsa-miR-6780b-3p, hsa-miR-6781-3p, hsa-miR-6819-3p, hsa-miR-6835-3p, hsa-miR-6839-3p, hsa-miR-6849-3p, hsa-miR-6856-3p, hsa-miR-6877-3p, hsa-miR-6879-3p,
hsa-miR-6892-5p, hsa-miR-7106-5p, hsa-miR-767-5p, hsa-miR-7849-3p, hsa-miR-8055, hsa-miR-8059, hsa-miR-8063, hsa-miR-8076, hsa-miR-92a-3p, hsa-miR-92b-3p, hsa-miR-98-3p
